Diexf
Mus musculus, miEAA, miRTarBase mature

microRNAs (2):
- mmu-miR-129-5p
- mmu-miR-1897-5p
